Organism: Mus musculus
Source: Gene Ontology annotations
Aspect: biological process
Evidence codes: IEA electronic annotation; ISO sequence orthology

Genes annotated directly (1):
- Adora1 (adenosine A1 receptor): involved in, ISO; IEA

GO term: negative regulation of neurotrophin production
Any process that stops, prevents, or reduces the frequency, rate, or extent of production of a neurotrophin.
Identifier: GO:0032900
Synonyms: down regulation of neurotrophin production; down-regulation of neurotrophin production; downregulation of neurotrophin production
Parent terms: is a regulation of neurotrophin production; is a negative regulation of multicellular organismal process
Regulates: negatively regulates neurotrophin production
